Eosinophil, Bronchial vessel
Homo sapiens, CellMarker 2.0

Cell Ontology: CL:0000771
Papers: A molecular cell atlas of the human lung from single-cell RNA sequencing. Nature 2020 (PMID 33208946)
Tissue: Bronchial vessel
Condition: normal

Marker genes (1):
- SIGLEC8 (sialic acid binding Ig like lectin 8): experiment (PMID 33208946)
